microRNA set: GO0005198 structural molecule activity
Species: Mus musculus
Database: miEAA, miRWalk GO mature

microRNAs (30):
- mmu-let-7b-5p
- mmu-miR-103-3p
- mmu-miR-107-3p
- mmu-miR-124-3p
- mmu-miR-136-5p
- mmu-miR-149-5p
- mmu-miR-155-5p
- mmu-miR-15a-5p
- mmu-miR-17-5p
- mmu-miR-190a-5p
- mmu-miR-19b-3p
- mmu-miR-200a-3p
- mmu-miR-223-3p
- mmu-miR-23a-3p
- mmu-miR-23b-3p
- mmu-miR-24-3p
- mmu-miR-26a-5p
- mmu-miR-297a-5p
- mmu-miR-29b-3p
- mmu-miR-301b-3p
- mmu-miR-30e-5p
- mmu-miR-31-5p
- mmu-miR-324-3p
- mmu-miR-340-5p
- mmu-miR-34b-5p
- mmu-miR-362-5p
- mmu-miR-541-5p
- mmu-miR-758-3p
- mmu-miR-7b-5p
- mmu-miR-9-5p
